GO term: rRNA acetylation involved in maturation of SSU-rRNA
Species: Candida parapsilosis CDC317
Database: Gene Ontology annotations
Description: Any rRNA acetylation that is involved in maturation of SSU-rRNA.
Identifier: GO:1904812
Synonyms: rRNA acetylation involved in SSU-rRNA maturation
Parent terms: is a rRNA acetylation; part of maturation of SSU-rRNA
Aspect: biological process
Evidence codes: IEA electronic annotation

Genes annotated directly (1):
- CPAR2_202100 (ribosome biosynthesis protein): acts upstream of or within, IEA
